Organism: Homo sapiens
Source: Enrichr library Enrichr Users Contributed Lists 2020
Set type: gene lists contributed by users
Resource: https://maayanlab.cloud/Enrichr

Genes (25):
- ALDOC (aldolase, fructose-bisphosphate C)
- ANXA5 (annexin A5)
- APOD (apolipoprotein D)
- B2M (beta-2-microglobulin)
- BCAS1 (brain enriched myelin associated protein 1)
- C1QB (complement C1q B chain)
- CCND2 (cyclin D2)
- CTSS (cathepsin S)
- CTSZ (cathepsin Z)
- ERMN (ermin)
- FBXL16 (F-box and leucine rich repeat protein 16)
- FTH1 (ferritin heavy chain 1)
- GATM (glycine amidinotransferase)
- GP1BB (glycoprotein Ib platelet subunit beta)
- IL33 (interleukin 33)
- MBP (myelin basic protein)
- MEF2C (myocyte enhancer factor 2C)
- NEAT1 (nuclear paraspeckle assembly transcript 1)
- NRGN (neurogranin)
- PLEKHB1 (pleckstrin homology domain containing B1)
- PMP22 (peripheral myelin protein 22)
- S100B (S100 calcium binding protein B)
- TTR (transthyretin)
- TYROBP (transmembrane immune signaling adaptor TYROBP)
- VBP1 (VHL binding protein 1)

Gene list: interesting
